GO term: endosome to lysosome transport via multivesicular body sorting pathway
Species: Sus scrofa
Database: Gene Ontology annotations
Description: The directed movement of substances from endosomes to lysosomes by a pathway in which molecules are sorted into multivesicular bodies, which then fuse with the lysosome.
Identifier: GO:0032510
Synonyms: endosome to lysosome transport via MVB sorting pathway
Parent terms: is a endosome to lysosome transport; is a endosome transport via multivesicular body sorting pathway
Child terms with annotated genes: multivesicular body-lysosome fusion (1)
Aspect: biological process
Evidence codes: IBA biological aspect of ancestor; IEA electronic annotation; ISS sequence or structural similarity

Genes annotated directly (4):
- MVB12A (multivesicular body subunit 12A): involved in, IBA
- UBXN6 (UBX domain protein 6): involved in, IEA
- VCP (valosin containing protein): involved in, IEA; ISS
- VPS4B (vacuolar protein sorting 4 homolog B): involved in, IEA

Further genes annotated to more specific terms (1):
RUFY4
